Set: TG(24:0/20:1(11Z)/20:4(8Z,11Z,14Z,17Z))
Species: Homo sapiens
Database: Harmonizome dataset HMDB Metabolites of Enzymes
Link: http://www.hmdb.ca/metabolites/HMDB47288
Set type: metabolite
Association: protein-metabolite associations by manual literature curation
Measurement: association by literature curation

Genes (34):
CES1, CPT2, CPT1B, PNLIPRP2, APOC3, MGLL, CD36, LIPE, MOGAT2, MTTP, APOA1, APOB, PLB1, PNLIPRP1, LIPC, LIPA, PNLIP, LIPF, MOGAT1, P4HB, LIPG, CPT1A, APOA5, MOGAT3, CEL,
DGAT1, LPL, PNPLA4, PNPLA3, APOE, CETP, SLC27A1, DGAT2, APOA4
